Disease: cataract 15 multiple types
Species: Mus musculus
Database: Rat Genome Database disease ontology annotations
Description: A cataract that has material basis in heterozygous mutation in the MIP gene on chromosome 12q13.
Identifier: DOID:0110251
Synonyms: CTRCT15; MIP-RELATED CONDITION
Parent terms: is a autosomal dominant disease; is a cataract
Evidence codes: IAGP association of genotype and phenotype; ISO sequence orthology

Genes annotated directly (1):
- Mip (major intrinsic protein of lens fiber): IAGP from MouseDO; ISO from OMIM; ISO from ClinVar PMID:16199547
